arteriovenous malformations of the brain
Rattus norvegicus, Alliance of Genome Resources disease annotations

A central nervous system benign neoplasm that derives from endothelial cells and that is located in the brain.

Identifier: DOID:0060688
Synonyms: BAVM; Cerebral Arteriovenous Malformation; cerebral arteriovenous malformations; congenital intracranial arteriovenous malformations; intracranial arteriovenous malformation; intracranial arteriovenous malformations
Parent terms: is a central nervous system benign neoplasm; is a arteriovenous malformation; is a intracranial arterial disease; is a Central Nervous System Vascular Malformations
Evidence codes: IEA electronic annotation

Associated genes (11):
- Kdr (kinase insert domain receptor): marker via orthology, IEA based on KDR (Hsa)
- Smad9 (SMAD family member 9): implicated via orthology, IEA based on smad9 (Dre)
- Vegfa (vascular endothelial growth factor A): marker via orthology, IEA based on VEGFA (Hsa)
- Flt1 (Fms related receptor tyrosine kinase 1): marker via orthology, IEA based on FLT1 (Hsa)
- Notch4 (notch receptor 4): implicated via orthology, IEA based on Notch4 (Mmu)
- Acvrl1 (activin A receptor like type 1): implicated via orthology, IEA based on Acvrl1 (Mmu)
- Lemd3 (LEM domain containing 3): implicated via orthology, IEA based on lemd3 (Dre)
- Kras (KRAS proto-oncogene, GTPase): implicated via orthology, IEA based on KRAS (Hsa), Kras (Mmu)
- Eng (endoglin): implicated via orthology, IEA based on ENG (Hsa), Eng (Mmu); IEA based on ENG (Hsa)
- Il6 (interleukin 6): implicated via orthology, IEA based on IL6 (Hsa)
- Sars1 (seryl-tRNA synthetase 1): implicated via orthology, IEA based on sars1 (Dre)
